# CP466722

Organism: Homo sapiens
Source: Harmonizome dataset LINCS KinomeScan Kinase Inhibitor Targets
Set type: small molecule
Association: kinase-small molecule associations by percent inhibition of kinase by small molecule
Measurement: chemical bioactivity

Genes (64):
ACVR1 NEK6 CDKL5 BMPR1B DYRK2 PIK3C2B AURKB HIPK1 MAPK15 CLK1 HIPK2 NEK7 BMPR1A STK17A CSNK1E CLK2 CDKL2 DYRK1B RIOK2 EPHB6 CLK4 NEK9 GAK RIPK2 IRAK1
CSNK1D STK16 ULK2 TAOK1 DAPK1 CLK3 CSNK2A1 MAP3K20 DAPK3 PIK3CD PIK3CB LCK CSNK2A2 CDKL3 CDK7 AXL HIPK4 AURKC STK33 PIP5K1A NLK ULK1 SRC AAK1 BMP2K
STK36 PIM3 PIK3C2G MKNK2 BLK ERBB3 TGFBR2 CAMKK2 MELK STK17B IKBKE PI4KB COQ8A ULK3
